lamellipodium
Homo sapiens, Gene Ontology annotations

A thin sheetlike process extended by the leading edge of a migrating cell or extending cell process; contains a dense meshwork of actin filaments.

Identifier: GO:0030027
Parent terms: is a plasma membrane bounded cell projection; part of cell leading edge
Child terms with annotated genes: lamellipodium membrane (24); leading edge of lamellipodium (3); growth cone lamellipodium (1)
Aspect: cellular component
Evidence codes: IBA biological aspect of ancestor; IDA direct assay; IEA electronic annotation; ISS sequence or structural similarity; NAS non-traceable author statement; TAS traceable author statement

Genes annotated directly (94):
- ABI1 (abl interactor 1): is active in, IBA | located in, IDA PMID:11516653; IDA PMID:17101133; IEA
- ABI2 (abl interactor 2): is active in, IBA | located in, IDA PMID:11516653; IEA
- ABI3 (ABI family member 3): is active in, IBA | located in, IDA PMID:17101133; IEA
- ABLIM1 (actin binding LIM protein 1): located in, IDA PMID:22684256; IEA
- ABLIM3 (actin binding LIM protein family member 3): located in, IDA PMID:22684256; IEA
- ACTA1 (actin alpha 1, skeletal muscle): located in, ISS (part of mesenchymal stem cell)
- ACTA2 (actin alpha 2, smooth muscle): located in, ISS (part of mesenchymal stem cell)
- ACTB (actin beta): located in, IDA (part of bone marrow cell) PMID:24415753
- ACTC1 (actin alpha cardiac muscle 1): located in, ISS (part of mesenchymal stem cell)
- ACTG2 (actin gamma 2, smooth muscle): located in, ISS (part of mesenchymal stem cell)
- ACTR3 (actin related protein 3): located in, IDA PMID:9230079; IEA
- AKT1 (AKT serine/threonine kinase 1): located in, NAS (part of fibroblast) PMID:19126672
- AMOT (angiomotin): is active in, IBA | located in, IDA PMID:11257124; IEA
- ANKRD28 (ankyrin repeat domain 28): located in, IDA PMID:35512830; IEA
- APBB1 (amyloid beta precursor protein binding family B member 1): located in, IDA PMID:12843239
- APC (APC regulator of Wnt signaling pathway): located in, IDA PMID:19151759; IEA
- ARHGAP31 (Rho GTPase activating protein 31): is active in, IBA | located in, IEA
- ARPC2 (actin related protein 2/3 complex subunit 2): located in, IDA PMID:9230079
- ARPC3 (actin related protein 2/3 complex subunit 3): located in, IDA PMID:9230079; IEA
- AVIL (advillin): located in, IDA PMID:29058690; IEA
- CARMIL1 (capping protein regulator and myosin 1 linker 1): is active in, IBA | located in, IDA PMID:19846667; IEA
- CARMIL2 (capping protein regulator and myosin 1 linker 2): is active in, IBA | located in, IDA PMID:26578515; IEA
- CASP8 (caspase 8): located in, IDA PMID:18216014; IEA
- CCDC88A (coiled-coil and HOOK domain protein 88A): located in, IDA PMID:16139227; IEA
- CDH1 (cadherin 1): located in, IDA PMID:24046456
- CDH2 (cadherin 2): is active in, IBA | located in, IDA PMID:24046456; IEA
- CIB1 (calcium and integrin binding 1): located in, IDA PMID:21215777; IEA
- CLRN1 (clarin 1): located in, IDA PMID:19423712
- CORO1A (coronin 1A): is active in, IBA | located in, IDA (part of mature neutrophil) PMID:17442961; IEA
- CORO1B (coronin 1B): is active in, IBA | located in, IDA (part of vascular associated smooth muscle cell) PMID:22619279; IDA (part of endothelial cell) PMID:23667561; IEA
- CORO1C (coronin 1C): is active in, IBA | located in, IDA PMID:22364218; IEA
- CTTN (cortactin): located in, IDA PMID:10760273; IDA PMID:12151401; ISS; IEA
- DAG1 (dystroglycan 1): located in, IDA PMID:18341635
- DGKZ (diacylglycerol kinase zeta): located in, IDA PMID:15157668; IEA
- DPP4 (dipeptidyl peptidase 4): located in, IDA PMID:16651416
- EFHD2 (EF-hand domain family member D2): is active in, IDA PMID:35524157
- EPHA2 (EPH receptor A2): located in, IDA PMID:26158630
- FAP (fibroblast activation protein alpha): located in, IDA PMID:16651416; IDA PMID:9065413
- FER (FER tyrosine kinase): colocalizes with, IDA PMID:19738202
- FLOT1 (flotillin 1): located in, IDA PMID:24046456
- FLOT2 (flotillin 2): located in, IDA PMID:24046456
- IQGAP2 (IQ motif containing GTPase activating protein 2): located in, IDA (part of platelet) PMID:12515716
- ITGB1BP1 (integrin subunit beta 1 binding protein 1): is active in, IBA | located in, IDA PMID:11919189; IEA
- KITLG (KIT ligand): located in, IDA PMID:26522471; IEA
- KPTN (kaptin, actin binding protein): is active in, IBA | located in, IDA PMID:10099934; IDA PMID:24239382; IEA
- LIMA1 (LIM domain and actin binding 1): located in, IDA PMID:33999101; IEA
- MYLK (myosin light chain kinase): is active in, IBA | located in, IDA PMID:20053363; IEA
- NCKAP1 (NCK associated protein 1): located in, ISS (part of vascular associated smooth muscle cell); IEA
- NME2 (NME/NM23 nucleoside diphosphate kinase 2): located in, IDA PMID:11919189; IEA
- P4HB (prolyl 4-hydroxylase subunit beta): located in, IDA (part of bone marrow cell) PMID:24415753
- PALLD (palladin, cytoskeletal associated protein): located in, IDA PMID:17537434; IEA
- PARVB (parvin beta): is active in, IBA | located in, IDA PMID:18325335; IEA
- PDLIM4 (PDZ and LIM domain 4): located in, IDA PMID:10826496; IEA
- PDPN (podoplanin): is active in, IBA | located in, ISS
- PDXP (pyridoxal phosphatase): colocalizes with, IDA PMID:15580268
- PEAR1 (platelet endothelial aggregation receptor 1): located in, IDA PMID:36792666; IEA
- PIP5K1A (phosphatidylinositol-4-phosphate 5-kinase type 1 alpha): located in, IDA PMID:15157668; IEA
- PKD2 (polycystin 2, transient receptor potential cation channel): located in, IDA PMID:10760273
- PKN2 (protein kinase N2): located in, IDA PMID:11356191; IEA
- PLCE1 (phospholipase C epsilon 1): located in, IDA PMID:29058690; IEA
- PLCG1 (phospholipase C gamma 1): located in, IDA PMID:17229814; IEA
- PLEKHH2 (pleckstrin homology, MyTH4 and FERM domain containing H2): located in, IDA PMID:22832517; IEA
- PLXND1 (plexin D1): located in, IDA (part of endothelial cell) PMID:24841563
- PODXL (podocalyxin like): located in, IDA PMID:18456258; IEA
- PPP1R9B (protein phosphatase 1 regulatory subunit 9B): located in, IDA PMID:19151759; IEA
- PPP6R1 (protein phosphatase 6 regulatory subunit 1): located in, IDA PMID:35512830
- PTK2B (protein tyrosine kinase 2 beta): located in, IDA PMID:18765415; IEA
- PTPN13 (protein tyrosine phosphatase non-receptor type 13): located in, IDA PMID:11356191; IEA
- PTPRM (protein tyrosine phosphatase receptor type M): located in, IDA PMID:15706045
- PXN (paxillin): located in, IDA PMID:12686598
- RAB40B (RAB40B, member RAS oncogene family): located in, IDA PMID:33999101
- RAC1 (Rac family small GTPase 1): located in, IDA (part of fibroblast) PMID:19126672; IDA PMID:19625648; IEA
- RAC2 (Rac family small GTPase 2): located in, IDA PMID:19625648
- RAPGEF3 (Rap guanine nucleotide exchange factor 3): located in, IDA (part of thyroid follicular cell) PMID:21047789
- RDX (radixin): located in, ISS (part of thyroid follicular cell); IEA
- SCYL3 (SCY1 like pseudokinase 3): located in, IDA PMID:12651155; IEA
- SH3BP1 (SH3 domain binding protein 1): located in, IDA (part of endothelial cell) PMID:24841563
- SLC9A1 (solute carrier family 9 member A1): located in, TAS PMID:17565280
- SPATA13 (spermatogenesis associated 13): located in, IDA PMID:17599059; IDA PMID:19151759; IEA
- SPEF1 (sperm flagellar and cilia associated 1): located in, IDA PMID:31473225; IEA
- SRGAP2 (SLIT-ROBO Rho GTPase activating protein 2): located in, IDA PMID:20810653; IEA
- STMN2 (stathmin 2): located in, IDA PMID:21215777; IEA
- STX2 (syntaxin 2): located in, IDA PMID:21720706
- STX3 (syntaxin 3): located in, IDA PMID:21720706
- STX4 (syntaxin 4): located in, IDA PMID:21720706
- TESC (tescalcin): located in, IDA PMID:11696366; IEA
- TSC1 (TSC complex subunit 1): located in, IDA PMID:10806479
- TWF2 (twinfilin actin binding protein 2): located in, IEA; ISS PMID:12807912
- VAMP7 (vesicle associated membrane protein 7): located in, IDA PMID:22589474
- VIL1 (villin 1): is active in, IBA | located in, IDA PMID:16921170; IDA PMID:17229814; IDA PMID:17606613; IDA PMID:18054784; 1 more
- WASF1 (WASP family member 1): is active in, IBA | located in, IEA
- WASF2 (WASP family member 2): is active in, IBA | located in, IDA PMID:17101133; IEA
- WASF3 (WASP family member 3): is active in, IBA | located in, IEA
- WASH3P (WASP family homolog 3, pseudogene): located in, IDA PMID:18159949; IEA

Genes annotated directly: located in, ISS; IEA (25):
AIF1 ALS2 ARPIN BRK1 CDC42BPA CDC42BPB CYFIP1 DBNL DPYSL3 EVL FGD1 HAX1 KCNA2 LIMK1 PHACTR4 PLEKHG5 RAB13 RHOA ROCK1 RUFY3 SH3RF1 SHTN1 TRPV4 TUBB3 UNC5C

Genes annotated directly: located in, IEA (60):
- ABRACL (ABRA C-terminal like)
- ACTR3B (actin related protein 3B)
- AJUBA (ajuba LIM protein)
- AMOTL1 (angiomotin like 1)
- ANGPTL3 (angiopoietin like 3)
- APBB1IP (amyloid beta precursor protein binding family B member 1 interacting protein)
- ARAP3 (ArfGAP with RhoGAP domain, ankyrin repeat and PH domain 3)
- ARPC5 (actin related protein 2/3 complex subunit 5)
- BAIAP2 (BAR/IMD domain containing adaptor protein 2)
- CAPG (capping actin protein, gelsolin like)
- CAPRIN1 (cell cycle associated protein 1)
- CAPZB (capping actin protein of muscle Z-line subunit beta)
- CD177 (CD177 molecule)
- CDK5 (cyclin dependent kinase 5)
- CORO6 (coronin 6)
- CTNNA1 (catenin alpha 1)
- CTNNA2 (catenin alpha 2)
- CTNNA3 (catenin alpha 3)
- CTNNB1 (catenin beta 1)
- CTTNBP2NL (CTTNBP2 N-terminal like)
- DDX3X (DEAD-box helicase 3 X-linked)
- DMD (dystrophin)
- ENAH (ENAH actin regulator)
- GDPD2 (glycerophosphodiester phosphodiesterase domain containing 2)
- GIT1 (GIT ArfGAP 1)
- GSN (gelsolin)
- IGF2BP1 (insulin like growth factor 2 mRNA binding protein 1)
- ILK (integrin linked kinase)
- INPPL1 (inositol polyphosphate phosphatase like 1)
- ITGB1 (integrin subunit beta 1)
- ITSN1 (intersectin 1)
- KLHL2 (kelch like family member 2)
- MCC (MCC regulator of Wnt signaling pathway)
- MEFV (MEFV innate immunity regulator, pyrin)
- MTSS2 (MTSS I-BAR domain containing 2)
- MYH10 (myosin heavy chain 10)
- MYO10 (myosin X)
- MYO1G (myosin IG)
- NEDD9 (neural precursor cell expressed, developmentally down-regulated 9)
- NF2 (NF2, moesin-ezrin-radixin like (MERLIN) tumor suppressor)
- NHS (NHS actin remodeling regulator)
- NRBP1 (nuclear receptor binding protein 1)
- PABPC1 (poly(A) binding protein cytoplasmic 1)
- PAK1 (p21 (RAC1) activated kinase 1)
- PARVA (parvin alpha)
- PIK3CA (phosphatidylinositol-4,5-bisphosphate 3-kinase catalytic subunit alpha)
- PSTPIP1 (proline-serine-threonine phosphatase interacting protein 1)
- RAB3IP (RAB3A interacting protein)
- RAC3 (Rac family small GTPase 3)
- RAPH1 (Ras association (RalGDS/AF-6) and pleckstrin homology domains 1)
- SCRIB (scribble planar cell polarity protein)
- SNX1 (sorting nexin 1)
- SNX2 (sorting nexin 2)
- SORBS2 (sorbin and SH3 domain containing 2)
- SSH1 (slingshot protein phosphatase 1)
- SWAP70 (switching B cell complex subunit SWAP70)
- TESK1 (testis associated actin remodelling kinase 1)
- TIAM2 (TIAM Rac1 associated GEF 2)
- VASP (vasodilator stimulated phosphoprotein)
- WASL (WASP like actin nucleation promoting factor)

Genes annotated directly: is active in, IBA (4):
- MYO9B (myosin IXB)
- FSCN3 (fascin actin-bundling protein 3)
- CARMIL3 (capping protein regulator and myosin 1 linker 3)
- RNH1 (ribonuclease/angiogenin inhibitor 1)

Genes annotated directly: is active in, IBA | located in, ISS; IEA (6):
- FSCN1 (fascin actin-bundling protein 1)
- ARHGEF7 (Rho guanine nucleotide exchange factor 7)
- ABITRAM (actin binding transcription modulator)
- CFL1 (cofilin 1)
- FAM89B (family with sequence similarity 89 member B)
- ARHGEF6 (Rac/Cdc42 guanine nucleotide exchange factor 6)

Genes annotated directly: located in, ISS (7):
APBB2 FGD2 FGD3 FGD4 FGD5 FGD6 PTPRO

Further genes annotated to more specific terms (16):
- APC2 (APC regulator of Wnt signaling pathway 2)
- RAP2A (RAP2A, member of RAS oncogene family)
- ITGB3 (integrin subunit beta 3)
- SLC39A6 (solute carrier family 39 member 6)
- ANTXR1 (ANTXR cell adhesion molecule 1)
- DOCK8 (dedicator of cytokinesis 8)
- APP (amyloid beta precursor protein)
- PIEZO1 (piezo type mechanosensitive ion channel component 1 (Er blood group))
- FERMT2 (FERM domain containing kindlin 2)
- PHPT1 (phosphohistidine phosphatase 1)
- SYNE2 (spectrin repeat containing nuclear envelope protein 2)
- PLEK2 (pleckstrin 2)
- DUSP22 (dual specificity phosphatase 22)
- CD44 (CD44 molecule (IN blood group))
- ITGAV (integrin subunit alpha V)
- CSPG4 (chondroitin sulfate proteoglycan 4)
